Elevated expression in Prostatic glandular cells (cell type)
Homo sapiens, Human Protein Atlas

Genes (330):
- AADAT: (cell type enhanced, 27.6 nCPM)
- ACADL: (cell type enhanced, 318.0 nCPM)
- ACOXL: (cell type enhanced, 194.8 nCPM)
- ACP3 (acid phosphatase 3): (cell type enriched, 24144.5 nCPM)
- ACSL3: (cell type enhanced, 593.4 nCPM)
- AFF3 (ALF transcription elongation factor 3): (cell type enhanced, 3187.8 nCPM)
- ALDH1A3 (aldehyde dehydrogenase 1 family member A3): (cell type enhanced, 215.7 nCPM)
- ALOX15B: (cell type enhanced, 100.1 nCPM)
- AMD1: (cell type enhanced, 1120.8 nCPM)
- AMOT: (cell type enhanced, 67.1 nCPM)
- AMTN: (cell type enhanced, 3.8 nCPM)
- ANKH: (cell type enhanced, 534.0 nCPM)
- ANKRD50: (cell type enhanced, 83.0 nCPM)
- ANO7: (cell type enhanced, 145.0 nCPM)
- ANOS1: (cell type enhanced, 87.5 nCPM)
- ANTXR2: (cell type enhanced, 604.3 nCPM)
- APELA: (cell type enhanced, 9.4 nCPM)
- APOL4 (apolipoprotein L4): (cell type enhanced, 29.5 nCPM)
- AR: (cell type enhanced, 918.9 nCPM)
- ARFGEF3: (cell type enhanced, 625.8 nCPM)
- ARG2: (cell type enhanced, 355.5 nCPM)
- ARHGAP28: (cell type enhanced, 138.6 nCPM)
- ARHGAP40: (cell type enhanced, 17.1 nCPM)
- ARHGAP6: (cell type enhanced, 1520.0 nCPM)
- ARHGEF37: (cell type enhanced, 120.2 nCPM)
- ARHGEF38: (cell type enhanced, 439.2 nCPM)
- ARSK: (cell type enhanced, 48.6 nCPM)
- ASTN2: (cell type enhanced, 1015.0 nCPM)
- ATP2C1: (cell type enhanced, 775.9 nCPM)
- ATP2C2: (cell type enhanced, 131.9 nCPM)
- ATP8A1: (cell type enhanced, 484.1 nCPM)
- AZGP1: (cell type enhanced, 4092.7 nCPM)
- BCAS1 (brain enriched myelin associated protein 1): (cell type enhanced, 348.0 nCPM)
- BEND4: (cell type enhanced, 24.0 nCPM)
- BHLHA15: (cell type enhanced, 15.4 nCPM)
- BMPR1B: (cell type enhanced, 2574.7 nCPM)
- BRINP3: (cell type enhanced, 373.5 nCPM)
- CAB39L (calcium binding protein 39 like): (cell type enhanced, 296.6 nCPM)
- CANT1: (cell type enhanced, 106.7 nCPM)
- CASZ1: (cell type enhanced, 332.3 nCPM)
- CCDC68: (cell type enhanced, 81.6 nCPM)
- CDC42EP5: (cell type enhanced, 5.2 nCPM)
- CDH26: (cell type enhanced, 72.3 nCPM)
- CDK19: (cell type enhanced, 598.1 nCPM)
- CDYL2: (cell type enhanced, 362.8 nCPM)
- CENPN: (cell type enhanced, 78.2 nCPM)
- CFAP69: (cell type enhanced, 537.7 nCPM)
- CGNL1 (cingulin like 1): (cell type enhanced, 345.2 nCPM)
- CHD3: (cell type enhanced, 185.2 nCPM)
- CHRM1 (cholinergic receptor muscarinic 1): (cell type enriched, 52.2 nCPM)
- CHRNA2 (cholinergic receptor nicotinic alpha 2 subunit): (group enriched, 34.5 nCPM)
- CLGN: (cell type enhanced, 141.4 nCPM)
- CNTN3: (cell type enhanced, 243.3 nCPM)
- CNTNAP2 (contactin associated protein 2): (cell type enhanced, 1369.2 nCPM)
- COBL: (cell type enhanced, 706.5 nCPM)
- COLEC12 (collectin subfamily member 12): (cell type enhanced, 229.5 nCPM)
- CPAMD8: (cell type enhanced, 137.6 nCPM)
- CPE: (cell type enhanced, 1636.6 nCPM)
- CPLX3: (cell type enhanced, 1.5 nCPM)
- CPM (carboxypeptidase M): (cell type enhanced, 456.9 nCPM)
- CPNE4: (cell type enriched, 4672.5 nCPM)
- CRACR2A: (cell type enhanced, 89.9 nCPM)
- CREB3L4: (cell type enhanced, 153.7 nCPM)
- CRISPLD1: (cell type enhanced, 353.1 nCPM)
- CRISPLD2: (cell type enhanced, 439.7 nCPM)
- CSGALNACT1: (cell type enhanced, 1418.7 nCPM)
- CUX2: (group enriched, 760.8 nCPM)
- CWH43: (cell type enhanced, 236.6 nCPM)
- CYB561: (cell type enhanced, 121.6 nCPM)
- CYP39A1: (cell type enhanced, 86.6 nCPM)
- CYP4F22: (cell type enhanced, 44.0 nCPM)
- CYP4F8: (cell type enhanced, 1.7 nCPM)
- DBT: (cell type enhanced, 104.4 nCPM)
- DHRS7: (cell type enhanced, 1078.1 nCPM)
- DLGAP1: (cell type enhanced, 1134.4 nCPM)
- DMXL1: (cell type enriched, 1370.6 nCPM)
- DNAH8: (cell type enhanced, 28.2 nCPM)
- DOP1B: (cell type enhanced, 194.5 nCPM)
- DPP4 (dipeptidyl peptidase 4): (cell type enhanced, 367.3 nCPM)
- DPYSL3: (cell type enhanced, 233.5 nCPM)
- EAF2: (cell type enhanced, 178.8 nCPM)
- EFNB2: (cell type enhanced, 224.6 nCPM)
- ELAPOR1: (cell type enhanced, 738.4 nCPM)
- ELK4: (cell type enhanced, 569.4 nCPM)
- ELOVL5 (ELOVL fatty acid elongase 5): (cell type enhanced, 660.9 nCPM)
- EML5: (cell type enhanced, 383.1 nCPM)
- ENHO: (cell type enhanced, 38.3 nCPM)
- ENPP5: (cell type enhanced, 77.9 nCPM)
- ENSG00000286221: (cell type enhanced, 9.5 nCPM)
- ENTPD5: (cell type enhanced, 142.2 nCPM)
- EPHA5: (cell type enhanced, 290.2 nCPM)
- EPHB6: (cell type enhanced, 57.3 nCPM)
- ERGIC1: (cell type enhanced, 469.6 nCPM)
- FAAH2: (cell type enhanced, 293.6 nCPM)
- FAM117B: (cell type enhanced, 202.4 nCPM)
- FAM135A: (cell type enhanced, 762.7 nCPM)
- FAM13C: (cell type enhanced, 181.2 nCPM)
- FAM43A: (cell type enhanced, 82.1 nCPM)
- FGF13: (cell type enhanced, 782.8 nCPM)
- FHDC1: (cell type enhanced, 54.8 nCPM)
- FLNB: (cell type enhanced, 611.2 nCPM)
- FOLH1 (folate hydrolase 1): (group enriched, 1456.5 nCPM)
- FOXA1: (cell type enhanced, 293.2 nCPM)
- FRAS1: (cell type enhanced, 361.5 nCPM)
- GABRG3: (cell type enhanced, 482.2 nCPM)
- GALNT17: (cell type enhanced, 629.8 nCPM)
- GALNT7: (cell type enhanced, 912.7 nCPM)
- GAS1: (cell type enhanced, 70.7 nCPM)
- GCSAML: (cell type enhanced, 57.1 nCPM)
- GJC3: (cell type enhanced, 17.2 nCPM)
- GK5: (cell type enhanced, 266.1 nCPM)
- GMNN: (cell type enhanced, 197.4 nCPM)
- GNG4: (cell type enhanced, 98.2 nCPM)
- GREB1: (cell type enhanced, 742.8 nCPM)
- GRHL2: (cell type enhanced, 959.5 nCPM)
- GRIN3A: (cell type enhanced, 18.6 nCPM)
- GTF3C1: (cell type enhanced, 179.1 nCPM)
- GUCY1A1: (cell type enhanced, 549.7 nCPM)
- HGD: (cell type enhanced, 106.8 nCPM)
- HOMER2: (cell type enhanced, 488.2 nCPM)
- HOXA10: (cell type enhanced, 2.7 nCPM)
- HOXA13: (cell type enhanced, 36.4 nCPM)
- HOXB13: (cell type enhanced, 138.5 nCPM)
- HOXD11 (homeobox D11): (cell type enhanced, 3.9 nCPM)
- HOXD13: (cell type enhanced, 2.9 nCPM)
- IHH: (cell type enhanced, 12.3 nCPM)
- IL31RA: (cell type enhanced, 6.1 nCPM)
- INHBB: (cell type enhanced, 48.9 nCPM)
- IRX4: (cell type enhanced, 10.2 nCPM)
- KCNH6: (cell type enhanced, 27.4 nCPM)
- KCNN2: (cell type enhanced, 174.5 nCPM)
- KIF5C: (cell type enhanced, 246.9 nCPM)
- KL: (cell type enhanced, 69.5 nCPM)
- KLHL20: (cell type enhanced, 223.5 nCPM)
- KLK2: (cell type enriched, 7044.4 nCPM)
- KLK3: (cell type enriched, 23233.5 nCPM)
- KLK4: (group enriched, 517.5 nCPM)
- LDLRAD3: (cell type enhanced, 357.9 nCPM)
- LDLRAD4: (cell type enhanced, 1046.0 nCPM)
- LIMCH1: (cell type enhanced, 1163.2 nCPM)
- LMAN1L: (cell type enhanced, 3.1 nCPM)
- LPAR3: (cell type enhanced, 84.4 nCPM)
- LRATD1: (cell type enhanced, 125.4 nCPM)
- LRIG1: (cell type enhanced, 191.4 nCPM)
- LRRC26: (cell type enhanced, 180.2 nCPM)
- LRRC9: (cell type enhanced, 323.9 nCPM)
- LSAMP: (cell type enhanced, 2797.7 nCPM)
- MALT1: (cell type enhanced, 331.7 nCPM)
- MAP3K5: (cell type enhanced, 895.0 nCPM)
- MESP1: (cell type enhanced, 76.2 nCPM)
- MIA3: (cell type enhanced, 304.2 nCPM)
- MID2: (cell type enhanced, 74.3 nCPM)
- MIPOL1: (cell type enriched, 1813.3 nCPM)
- MLPH: (cell type enhanced, 335.1 nCPM)
- MME: (cell type enhanced, 346.5 nCPM)
- MMP26 (matrix metallopeptidase 26): (group enriched, 80.0 nCPM)
- MPPED2: (cell type enhanced, 843.4 nCPM)
- MS4A18: (cell type enhanced, 1.7 nCPM)
- MSMB: (cell type enriched, 24515.5 nCPM)
- MUC3A: (cell type enhanced, 76.2 nCPM)
- NAAA: (cell type enhanced, 265.8 nCPM)
- NAP1L2: (cell type enhanced, 29.8 nCPM)
- NEDD4L: (cell type enhanced, 2827.6 nCPM)
- NEFH: (cell type enriched, 1739.1 nCPM)
- NFIB: (cell type enhanced, 1230.7 nCPM)
- NFIX (nuclear factor I X): (cell type enhanced, 322.0 nCPM)
- NIPAL2: (cell type enhanced, 163.9 nCPM)
- NIPAL3: (cell type enriched, 611.8 nCPM)
- NKX3-1: (cell type enriched, 1231.7 nCPM)
- NLRP8: (cell type enhanced, 4.3 nCPM)
- NPDC1: (cell type enhanced, 73.7 nCPM)
- NPY: (cell type enriched, 826.1 nCPM)
- NRG4: (cell type enhanced, 109.1 nCPM)
- NXPH4: (cell type enhanced, 12.7 nCPM)
- OPHN1: (cell type enhanced, 520.6 nCPM)
- OPRK1: (cell type enhanced, 22.1 nCPM)
- OR2C3: (cell type enhanced, 1.9 nCPM)
- OR51D1: (cell type enhanced, 1.2 nCPM)
- OR51E1: (cell type enhanced, 130.3 nCPM)
- OR51E2: (group enriched, 148.4 nCPM)
- OR7C1: (cell type enhanced, 15.5 nCPM)
- OR9H1 (olfactory receptor family 9 subfamily H member 1 (gene/pseudogene)): (cell type enhanced, 1.4 nCPM)
- P2RY1: (cell type enhanced, 65.5 nCPM)
- P3H2: (cell type enhanced, 368.5 nCPM)
- PABPC1L2B: (cell type enhanced, 5.3 nCPM)
- PASK: (cell type enhanced, 27.5 nCPM)
- PDE11A (phosphodiesterase 11A): (cell type enriched, 1932.2 nCPM)
- PDE4D: (cell type enhanced, 7016.6 nCPM)
- PDE8B: (cell type enhanced, 82.4 nCPM); (cell type enhanced, 54.8 nCPM)
- PDE9A: (cell type enhanced, 323.4 nCPM)
- PDZRN3: (cell type enhanced, 586.7 nCPM)
- PEBP4: (cell type enhanced, 170.0 nCPM)
- PHF21B: (cell type enhanced, 134.6 nCPM)
- PI15: (cell type enhanced, 105.1 nCPM)
- PKNOX2: (cell type enhanced, 127.9 nCPM)
- PLA2G4D: (cell type enhanced, 7.0 nCPM)
- PLA2G4F: (cell type enhanced, 20.5 nCPM)
- PLPP1 (phospholipid phosphatase 1): (cell type enriched, 7829.4 nCPM)
- PLPP5: (cell type enhanced, 168.9 nCPM)
- PMEPA1: (cell type enhanced, 764.8 nCPM)
- PNPLA7: (cell type enhanced, 116.4 nCPM)
- POTEE: (group enriched, 18.3 nCPM)
- POTEF: (cell type enhanced, 7.2 nCPM)
- POTEG: (cell type enriched, 48.7 nCPM)
- POTEH: (cell type enriched, 61.9 nCPM)
- POTEI: (group enriched, 8.5 nCPM)
- POTEJ: (cell type enriched, 30.4 nCPM)
- POTEM: (cell type enriched, 96.4 nCPM)
- PPM1H: (cell type enhanced, 361.0 nCPM)
- PPP3CA: (cell type enhanced, 2545.2 nCPM)
- PRAC1 (PRAC1 small nuclear protein): (group enriched, 180.9 nCPM)
- PRAC2: (cell type enhanced, 25.4 nCPM)
- PRIM2: (cell type enhanced, 479.9 nCPM)
- PRKAG2: (cell type enhanced, 520.5 nCPM)
- PRKD1: (cell type enhanced, 1753.5 nCPM)
- PRKG2: (cell type enhanced, 104.2 nCPM)
- PRRT1B: (cell type enhanced, 4.8 nCPM)
- PSD4 (pleckstrin and Sec7 domain containing 4): (cell type enhanced, 65.6 nCPM)
- QRFP (pyroglutamylated RFamide peptide): (cell type enhanced, 1.0 nCPM)
- RAB27B: (cell type enhanced, 289.0 nCPM)
- RAB3B: (cell type enhanced, 182.1 nCPM)
- RAB6D: (cell type enhanced, 2.3 nCPM)
- RANBP3L: (cell type enhanced, 89.2 nCPM)
- RARB: (cell type enhanced, 273.4 nCPM)
- RASEF: (cell type enhanced, 549.0 nCPM)
- RCAN3: (cell type enhanced, 377.8 nCPM)
- RDH11: (cell type enhanced, 149.2 nCPM)
- REELD1 (reeler domain containing 1): (cell type enhanced, 1.9 nCPM)
- RFPL1: (group enriched, 9.5 nCPM)
- RFPL2: (cell type enhanced, 27.4 nCPM)
- RHPN2: (cell type enhanced, 354.7 nCPM)
- RLN1: (cell type enhanced, 19.2 nCPM)
- ROR2: (cell type enhanced, 216.1 nCPM)
- RPS4Y2: (group enriched, 1.2 nCPM)
- RPS6KC1: (cell type enhanced, 477.2 nCPM)
- RWDD2A: (cell type enhanced, 44.2 nCPM)
- SACK1F: (cell type enhanced, 52.0 nCPM)
- SCARB2: (cell type enhanced, 501.0 nCPM)
- SEC11C: (cell type enhanced, 792.4 nCPM)
- SEMA3D: (cell type enhanced, 244.6 nCPM)
- SEMA4G (semaphorin 4G): (cell type enhanced, 28.1 nCPM)
- SEMG1: (cell type enhanced, 2.9 nCPM)
- SERINC5 (serine incorporator 5): (cell type enhanced, 937.0 nCPM)
- SERPINB11: (cell type enhanced, 72.4 nCPM)
- SETD7: (cell type enhanced, 129.5 nCPM)
- SFMBT2: (cell type enhanced, 564.2 nCPM)
- SHISA9: (cell type enhanced, 153.1 nCPM)
- SHROOM1: (cell type enhanced, 57.1 nCPM)
- SIM2: (cell type enhanced, 85.0 nCPM)
- SLC12A2: (cell type enhanced, 761.8 nCPM)
- SLC15A2: (cell type enhanced, 132.7 nCPM)
- SLC22A17: (cell type enhanced, 169.4 nCPM)
- SLC22A23: (cell type enhanced, 844.8 nCPM)
- SLC22A3: (cell type enhanced, 647.1 nCPM)
- SLC23A1: (cell type enhanced, 11.5 nCPM)
- SLC26A5: (cell type enhanced, 92.3 nCPM)
- SLC2A10: (cell type enhanced, 102.3 nCPM)
- SLC30A4: (cell type enriched, 746.6 nCPM)
- SLC31A1: (cell type enhanced, 138.4 nCPM)
- SLC35E1: (cell type enhanced, 5.1 nCPM)
- SLC35F2: (cell type enhanced, 78.9 nCPM)
- SLC38A11: (cell type enhanced, 161.4 nCPM)
- SLC39A10: (cell type enhanced, 188.0 nCPM)
- SLC39A6: (cell type enhanced, 585.7 nCPM)
- SLC39A7: (cell type enhanced, 34.4 nCPM)
- SLC44A4: (cell type enhanced, 35.8 nCPM)
- SLC45A3: (cell type enriched, 561.5 nCPM)
- SLC4A4: (cell type enhanced, 666.1 nCPM)
- SLC5A4: (cell type enhanced, 10.0 nCPM)
- SLC9A2: (cell type enhanced, 67.2 nCPM)
- SLCO5A1: (cell type enhanced, 166.2 nCPM)
- SLITRK4: (cell type enhanced, 20.4 nCPM)
- SMIM28: (cell type enhanced, 1.1 nCPM)
- SMIM31: (cell type enhanced, 65.5 nCPM)
- SOCS2: (cell type enhanced, 136.0 nCPM)
- SORD: (cell type enhanced, 272.5 nCPM)
- SP8: (group enriched, 14.2 nCPM)
- SPDEF (SAM pointed domain containing ETS transcription factor): (cell type enhanced, 225.9 nCPM)
- SPOCK1: (cell type enhanced, 541.9 nCPM)
- SPTSSB: (cell type enhanced, 213.1 nCPM)
- ST8SIA1: (cell type enhanced, 140.9 nCPM)
- STEAP1: (cell type enhanced, 234.6 nCPM)
- STEAP2 (STEAP2 metalloreductase): (group enriched, 1089.6 nCPM)
- STXBP5: (cell type enhanced, 759.6 nCPM)
- STYK1: (cell type enhanced, 90.6 nCPM)
- SYT1: (cell type enhanced, 848.2 nCPM)
- SYT7: (cell type enhanced, 200.2 nCPM)
- TARP: (cell type enhanced, 71.5 nCPM)
- TBC1D8: (cell type enhanced, 612.4 nCPM)
- TBL1Y: (cell type enhanced, 111.7 nCPM)
- TBX3: (cell type enhanced, 411.3 nCPM)
- TENM1: (cell type enhanced, 1397.2 nCPM)
- TGFB3: (cell type enhanced, 73.1 nCPM)
- TGM4: (group enriched, 10.3 nCPM)
- THBS4: (cell type enhanced, 84.3 nCPM)
- THSD4: (cell type enhanced, 1259.3 nCPM)
- TMEFF2: (cell type enhanced, 655.7 nCPM)
- TMEM121B (transmembrane protein 121B): (cell type enhanced, 5.9 nCPM)
- TMEM132D (transmembrane protein 132D): (cell type enhanced, 164.5 nCPM)
- TMEM26: (cell type enhanced, 13.6 nCPM)
- TMEM268: (cell type enhanced, 69.4 nCPM)
- TMPRSS2: (cell type enhanced, 1305.2 nCPM)
- TNFRSF19: (cell type enhanced, 252.6 nCPM)
- TRGC1: (cell type enhanced, 15.7 nCPM)
- TRGC2: (cell type enhanced, 15.7 nCPM)
- TRPM4: (cell type enhanced, 93.7 nCPM)
- TRPM8: (group enriched, 178.5 nCPM)
- TRPV6: (cell type enhanced, 17.9 nCPM)
- TTC6: (cell type enhanced, 1854.6 nCPM)
- TXNDC16: (cell type enhanced, 208.4 nCPM)
- TXNRD2: (cell type enhanced, 94.4 nCPM)
- UNC13B: (cell type enhanced, 845.4 nCPM)
- UNC5D: (cell type enhanced, 683.6 nCPM)
- URB1: (cell type enhanced, 120.5 nCPM)
- USP43 (ubiquitin specific peptidase 43): (cell type enhanced, 137.1 nCPM)
- VEGFA (vascular endothelial growth factor A): (cell type enhanced, 358.5 nCPM)
- VIPR1: (cell type enhanced, 49.4 nCPM)
- WNK4: (cell type enhanced, 44.5 nCPM)
- WNT5B: (cell type enhanced, 269.0 nCPM)
- ZBTB16: (cell type enhanced, 1514.9 nCPM)
- ZFHX3: (cell type enhanced, 820.6 nCPM)
- ZKSCAN1: (cell type enhanced, 381.6 nCPM)
- ZNF532: (cell type enhanced, 1097.8 nCPM)
- ZNF613: (cell type enhanced, 26.2 nCPM)
- ZNF615: (cell type enhanced, 28.7 nCPM)
- ZNF649: (cell type enhanced, 20.2 nCPM)
- ZNF761: (cell type enhanced, 74.8 nCPM)
- ZNF813: (cell type enhanced, 33.8 nCPM)
- ZNF827: (cell type enriched, 1374.4 nCPM)
- ZYG11A: (cell type enhanced, 12.5 nCPM)
